KMT2B (lysine methyltransferase 2B)
Homo sapiens, ChEA3 tissue library, colon

Content: genes co-expressed with the factor in samples of this tissue

Co-expressed genes (300):
ATP13A1, REXO1, PRR12, TUBGCP6, ZNF276, TMEM259, TYK2, AKAP17A, FBRSL1, GIGYF1, SETD1B, ZMIZ2, SRRM2, MYO9B, FBRS, LENG8, SIN3B, CIC, SNRNP70, DENND4B, INPPL1, PRR14, SF1, TAF1C, EML3,
FAM193B, PNKP, ANAPC2, PPP6R2, MLLT6, CLK2, TBC1D10B, BAG6, KDM2A, ATXN2L, BRD4, POLG, MAU2, RHOT2, TNK2, FZR1, RFX1, UPF1, RNF31, PPP6R1, CLASRP, CNOT3, CPSF1, MBD6, RP11-2C24.9,
STRN4, SGSM2, PCNX3, LZTR1, EME2, CSNK1G2, MZF1, SYMPK, SEPTIN9, MAP2K7, FLII, CCNL2, ACAP3, MAP3K11, FUS, PHF1, DOT1L, RNF44, ZNF592, SLC38A10, MAN2A2, BICRA, CAPN10, SKIC2, PRKD2,
CRTC1, PBX2, DGKD, DGKZ, TSC2, OTUD5, ARID1A, MSL1, GABBR1, CROCC, NISCH, TTC31, CTBP1, DAZAP1, BTBD2, SETD1A, RNPEPL1, NPIPA1, WIZ, CAPN15, FLYWCH1, CREBBP, SEC16A, MAML1, NCOR2,
MLLT1, NFATC2IP, PRRC2A, HDAC10, CABIN1, USF2, INTS11, NOTCH1, IRF3, CRTC2, SEC31B, USP21, PTOV1, ARFGAP1, SUGP2, PILRB, MAN2C1, HDAC7, PHF2, PRKACA, CHKB-CPT1B, CSK, CLCN7, ZNF865, BRD2,
CAMTA2, OGFR, ACIN1, JMJD7-PLA2G4B, ZDHHC8, CTDNEP1, PCBP1, MOGS, SAFB2, LRCH4, FAAP100, ATXN7L3, POFUT2, DVL3, AMDHD2, SELENOO, KMT2D, GAK, EDC4, WASH2P, PRRC2B, RP11-231C14.4, RXRB, ZNF384, RXRA,
RBM10, VAMP2, TATDN2, AP3D1, ULK1, CARMIL2, STK11, ARHGEF1, ABHD17A, HEXD, RGL2, MGRN1, MBOAT7, ANO8, MICAL1, PNPLA6, INTS1, EP400, ENGASE, HCFC1, SLC25A28, WASH6P, DXO, UBXN6, ARHGEF2,
GRAMD1A, ARRDC2, EHBP1L1, TMC6, RP11-206L10.2, ANKRD13D, MIB2, CSNK1D, GSK3A, PITPNM1, MUM1, TCF25, PITPNM2, AP2A2, C1orf159, WDR6, TAFAZZIN, TNRC18, POM121, USP19, PI4KA, CCDC88B, WDTC1, ARHGDIA, GOLGA8A,
ZNF335, ABCA7, NADK, PI4KAP2, ATG4B, RP4-583P15.15, MAPK8IP3, ZNF598, ALDH16A1, BIN1, TMEM94, SBF1, PLEKHM2, PCED1A, MADD, SLC35E2B, SART1, ARHGAP4, SRRT, PLCG1, SYNGAP1, NPIPB3, GRIPAP1, TTLL3, KAT2A,
ZFTRAF1, PAN2, KIFC2, PIGQ, SSBP4, TMEM86B, RP11-274B21.3, FLOT1, CSAD, SFSWAP, IQSEC1, ZNF862, XPO6, PKD1P6, SAMD4B, GNB2, SRCAP, NPIPB5, ZNF316, AKAP8, SLC12A7, FHIP2B, SKI, MIDN, ANKRD52,
PGS1, ZNF76, AGER, MXD4, RABL6, MINK1, SLC12A9, PACS1, NSUN5P1, AMPD2, NBEAL2, ZC3H18, FLOT2, PIDD1, DGCR8, FAM229A, NPRL3, VPS16, LMF2, LDB1, DUS1L, VPS9D1, SLC9A8, CDK11A, AKT1,
GRK2, BAP1, U2AF2, SDF4, STK36, PACS2, VPS26B, GMEB2, BRD1, ATN1, ATF6B, FAM89B, MAP3K10, NFKB2, GGA1, LTB4R, KLF16, MARCHF9, GYS1, VPS37C, RARA, ADD1, CRAMP1, RELA, DNAH1
